Organism: Homo sapiens
Source: miEAA, NPInter mature

microRNAs (1):
hsa-miR-106a-3p

microRNA set: CTD-2323K18.1
